Organism: Homo sapiens
Source: miEAA, NPInter precursor

microRNAs (2):
hsa-mir-6838, hsa-mir-107

microRNA set: TYW5
